# PMC2776723__F6

Organism: Homo sapiens
Source: Harmonizome dataset PFOCR Pathway Figure Associations 2023
Set type: pathway

Integration of activated transcription factors with the upstream signaling network during CB1R-induced neurite outgrowth (Pathway Figure Optical Character Recognition, )

Genes (15):
CEBPA, CREB1, HIVEP1, MAPK1, MYB, NFYA, PAX6, POR, RUNX2, SRC, STAT1, STAT3, STAT4, THRA, VDR

Study: PMC2776723
Link: https://pfocr.wikipathways.org/figures/PMC2776723__F6.html
